GOBP_NEGATIVE_REGULATION_OF_VASCULAR_ASSOCIATED_SMOOTH_MUSCLE_CONTRACTION
Mus musculus, MSigDB 2026.2.Mm, GO biological process

negative regulation of vascular associated smooth muscle contraction

Exact source: GO:1904694

Members (5):
Arhgap42 C3 Dock4 Dock5 Stub1
